KYNU
Homo sapiens, Harmonizome dataset Pathway Commons Protein-Protein Interactions

kynureninase. Kynureninase is a pyridoxal-5'-phosphate (pyridoxal-P) dependent enzyme that catalyzes the cleavage of L-kynurenine and L-3-hydroxykynurenine into anthranilic and 3-hydroxyanthranilic acids, respectively. Kynureninase is involved in the biosynthesis of NAD cofactors from tryptophan through the kynurenine pathway. Alternative splicing results in multiple transcript variants. [provided by RefSeq, Nov 2010] (NCBI Entrez Gene Database, 8942)

Link: http://www.ncbi.nlm.nih.gov/gene/8942
Set type: interacting protein
Association: protein-protein associations from low-throughput or high-throughput protein-protein interaction data
Measurement: association by data aggregation

Genes (258):
AARS1, ABAT, ABCF1, ACAA1, ACAD9, ACLY, ACO2, ACTB, ACTC1, ACTN1, ACTN4, ADSS2, AHNAK, ALDOA, ALDOC, ANP32A, ANP32B, ANXA2, AP3D1, APEX1, ARF1, ARHGAP1, ARPC4, ASNS, ATIC,
ATP2A2, ATP5F1B, BCCIP, BZW1, C11orf58, CAD, CAND1, CCT7, CDC73, CDK2, CDK5, CFL1, CHORDC1, CLIC1, CLTC, CLTCL1, CNDP2, COIL, COPA, COPG1, CS, CSE1L, CTSD, CTTN, CUL3,
DAGLB, DCPH1, DDX3X, DHX29, DHX9, DNM1L, DSP, DTD1, DYNC1H1, ECPAS, EEF1A1, EEF1A2, EEF1G, EEF2, EIF4A1, EIF4G3, ENO1, ESYT1, ETFA, EZR, FASN, FERMT2, FIS1, FKBP1A, FLNA,
FLNB, G6PD, GANAB, GAPDH, GARS1, GDA, GNS, GOT1, GPI, GSN, GSR, GTF3C4, HADHA, HADHB, HDHD5, HEBP2, HNRNPA2B1, HNRNPK, HSP90AA1, HSP90AB1, HSP90B1, HSPA1B, HSPA5, HSPA8, HSPA9,
HSPB1, HSPD1, HSPE1, HSPH1, HUWE1, HYOU1, IDH1, IDH2, INPP4B, IPO7, IQGAP1, JUP, KPNB1, KRT10, KRT18, KRT19, KRT77, KRT8, LDHA, LDHAL6B, LYN, MARK2, MCM5, MDH2, MED14,
MOGS, MTHFD1, MVD, MYH10, MYH9, NACA, NAGK, NDRG1, NHERF1, NIF3L1, NME1, NME2, NPEPPS, NPM1, NSDHL, NUMA1, NUP210, OPA1, OTUB1, OXSR1, P4HB, PABPC1, PALM2AKAP2, PCBP1, PCK2,
PDIA3, PDIA4, PEPD, PFKL, PFKP, PFN1, PGK1, PGM2, PHGDH, PKLR, PKM, PLCB3, PPM1G, PPP2R2D, PPP4R3B, PRDX1, PRDX2, PRDX3, PRDX6, PRKAR2A, PRKDC, PRPF8, PRXL2A, PSMA5, PSMA7,
PSMB2, PSMC1, PSMC6, PSMD2, PSMD6, PUS1, PYGB, RAB10, RAB1A, RAB7A, RACK1, RAN, RAP2C, RPL18, RPL31, RPLP0, RPS10, RPS11, RPS14, RPS16, RPS19, RPS2, RPS24, RPS25, RPS6KA1,
RPS7, RTCB, RUVBL1, SARS1, SEC22B, SEC23A, SEC23IP, SF3B1, SGTA, SHMT2, SIN3A, SIRT1, SLC3A2, SMARCD2, SMS, SPTAN1, SSBP1, SSU72, SYNCRIP, SYNE1, TAGLN2, TIMM44, TKT, TMED10, TMX1,
TNPO2, TPI1, TPM1, TPM3, TRAP1, TRIM25, TRIM28, TUBA1A, TUBA1B, TUBA1C, TUBA3C, TUBB, TUBB1, TUBB2A, TUBB3, TUBB4B, TXN, UBC, UBE2L3, UGDH, VCL, VCP, VPS45, WDR1, XPO5,
XRCC5, XRCC6, YBX1, YBX3, YWHAB, YWHAE, YWHAZ, ZNFX1
